Organism: Homo sapiens
Source: Harmonizome dataset GAD Gene-Disease Associations
Set type: disease
Association: gene-disease associations curated from genetic association studies
Measurement: genetic association by data aggregation from genome-wide association and other genetic association studies

Genes (53):
HLA-DRB1 TNFRSF1A KIR2DL3 KIR2DL2 CARD9 KIR3DL3 IL36B HLA-B KIR2DL4 IL37 IL23R TLR4 HLA-DQB1 IL38 ANKH CSF2RB KIR2DL5A ANTXR2 HLA-DPB1 CYP2D6 KIR2DS3 KIR3DS1 IL1RN TAP1 KIF21B
IL1B IL36RN IL1A KIR2DS4 KIR3DL1 PSMB8 MALRD1 VIPR1 MSX2 PSMB9 KIR2DS5 KIR3DL2 HLA-DQA1 FCRL5 TIMP1 KIR2DL1 TAP2 HLA-C TNF IL36G KIR2DS2 TNFRSF1B IL36A ANO6 ERAP1
MEFV HSPA2 MMP3

Gene set: spondylitis, ankylosing
